embryonic heart tube morphogenesis
Sus scrofa, Gene Ontology annotations

The process in which the anatomical structures of the embryonic heart tube are generated and organized. The embryonic heart tube is an epithelial tube that will give rise to the mature heart.

Identifier: GO:0003143
Parent terms: is a embryonic morphogenesis; is a epithelial tube morphogenesis; part of heart morphogenesis; part of embryonic heart tube development; part of embryonic organ morphogenesis
Child terms with annotated genes: heart looping (18)
Aspect: biological process
Evidence codes: IEA electronic annotation

Genes annotated directly: involved in, IEA (4):
- TBX20 (T-box transcription factor 20)
- HES1 (hes family bHLH transcription factor 1)
- MESP1 (mesoderm posterior bHLH transcription factor 1)
- SOX17 (SRY-box transcription factor 17)

Further genes annotated to more specific terms (16):
APLNR ASB2 CCDC40 DLL1 DNAAF1 DVL1 DVL2 ENG FOXH1 GATA4 IHH MEF2C NOTCH1 NPHP3 SMO VANGL2
